Organism: Homo sapiens
Source: Harmonizome dataset Pathway Commons Protein-Protein Interactions
Set type: interacting protein
Association: protein-protein associations from low-throughput or high-throughput protein-protein interaction data
Measurement: association by data aggregation

Genes (151):
PTK2B, FGF19, TBK1, FGF10, ABI2, CD80, LAT2, IGHG3, SOCS1, IKBKE, HSP90AA1, EPHA2, VAV1, FGFR1, AKT2, CNTRL, RHOA, PTK2, FGF3, SHC1, RIPK2, TNK2, IGHG1, NUAK1, TYK2,
PLCG1, KL, HSPA1B, ADAM10, FGFR4, GAS6, CEP43, MAP3K1, ELAVL1, PIK3R1, SHC3, FCGR1A, RANBP9, STUB1, IRAK1, MERTK, AKT1, LCP2, AKT3, ALK, SOS1, ABL1, BTK, CUX1, GAB2,
CD28, FGF20, ERRFI1, TBKBP1, BRK1, FGFR2, MAP4K3, RAC1, EPHB4, TANK, LCK, FGF23, FGF7, FER, FGF18, ZMYM2, FGF2, CD247, CPSF6, LIMK2, FGFR3, LIMK1, BAIAP2, TRIM24, IGLC6,
AURKB, SLK, IL15RA, VAV2, IGHG4, ABL2, FBXO25, VAV3, TNS2, CSK, NCK2, UBC, FGF6, HSP90AB1, ITK, IGLC2, GRAP2, IGHG2, STK4, KLB, CYFIP2, PDPK1, CD3G, FGF22, ABI1,
GAB1, CBL, GRB2, LAT, VEGFA, NCKAP1, PLCG2, FGFR1OP2, WASF1, MST1R, FYN, ACAD11, TRAF2, SYK, AZI2, PTPN11, FGF16, IGKV1-5, FCGR2A, SRC, MAP4K5, BMP2K, JAK1, BCR, FGF17,
IGLC3, IGKV4-1, PIK3R2, TEC, TXK, IGKC, FGF5, AURKA, MYO18A, IGLC1, CD86, FGF8, IL2RG, LRRFIP1, FCGR3A, FGF9, SH2D2A, MAP4K2, FGF1, WASF3, FGF4, PIK3R3, ACVR1, KDR, PRKD2,
WASF2

Gene set: AXL
AXL receptor tyrosine kinase. The protein encoded by this gene is a member of the Tyro3-Axl-Mer (TAM) receptor tyrosine kinase subfamily. The encoded protein possesses an extracellular domain which is composed of two immunoglobulin-like motifs at the N-terminal, followed by two fibronectin type-III motifs. It transduces signals from the extracellular matrix into the cytoplasm by binding to the vitamin K-dependent protein growth arrest-specific 6 (Gas6). This gene may be involved in several cellular functions including growth, migration, aggregation and anti-inflammation in multiple cell types. Alternative splicing results in multiple transcript variants of this gene. [provided by RefSeq, Jul 2013] (NCBI Entrez Gene Database, 558)
Link: http://www.ncbi.nlm.nih.gov/gene/558
